aldehyde-lyase activity
Homo sapiens, Harmonizome dataset GO Molecular Function Annotations 2015

Catalysis of the cleavage of a C-C bond in a molecule containing a hydroxyl group and a carbonyl group to form two smaller molecules, each being an aldehyde or a ketone. (Gene Ontology, GO_0016832)

Link: http://amigo.geneontology.org/amigo/term/GO:0016832
Set type: molecular function

Genes (9):
ALDOA, ALDOB, ALDOC, CYP17A1, DERA, HOGA1, SGPL1, SHMT1, SHMT2
